Organism: Homo sapiens
Source: Rat Genome Database disease ontology annotations
Evidence codes: IDA direct assay; ISO sequence orthology

Genes annotated directly (2):
- DOT1L (DOT1 like histone lysine methyltransferase): treatment, IDA PMID:23801631
- RNF20 (ring finger protein 20): disease progression, ISO PMID:23412334

Disease: acute biphenotypic leukemia
An acute leukemia that is characterized by the occurrence of more than one type of leukemia at the same time resulting from either the occurrence of blasts which coexpress myeloid and T or B lineage antigens or concurrent B and T lineage antigens.
Identifier: DOID:9953
Synonyms: acute B and T cell leukemia; acute biphenotypic leukemias; acute lymphocytic leukemia, B and T cell; B and T cell acute lymphoblastic leukemia; B- and T-cell mixed leukemia; Hybrid Acute Leukemia
Parent terms: is a T-cell non-Hodgkin lymphoma; is a acute leukemia
